Organism: Rattus norvegicus
Source: Rat Genome Database, Mammalian Phenotype annotations

Genes whose perturbation gives this phenotype (1):
- Cftr (CF transmembrane conductance regulator): PMID:24608905

Phenotype: abnormal nasal mucosa morphology
any structural anomaly of the mucous membrane that lines the nasal cavity
Identifier: MP:0002238
Synonyms: abnormal nasal mucous membrane
Parent terms: is a abnormal nose morphology; is a abnormal respiratory mucosa morphology
